GO term: carnosine synthase activity
Species: Gallus gallus
Database: Gene Ontology annotations
Description: Catalysis of the reaction: beta-alanine + L-histidine + ATP = carnosine + ADP + phosphate + H+.
Identifier: GO:0047730
Parent terms: is a acid-amino acid ligase activity
Aspect: molecular function
Evidence codes: IBA biological aspect of ancestor; IDA direct assay; IEA electronic annotation

Genes annotated directly (1):
- CARNS1 (carnosine synthase 1): enables, IDA PMID:20097752; IEA; IBA
